Gene set: End Stage Liver Disease
Species: Homo sapiens
Database: Harmonizome dataset HuGE Navigator Gene-Phenotype Associations
Set type: phenotype
Association: gene-phenotype associations by automated GWAS curation
Measurement: genetic association by text-mining

Genes (11):
ADH1B, ADH1C, CCL3L1, CCR5, CHI3L1, CYP2C19, F5, IFNL3, ITGAV, TAP2, TLR3
